Organism: Caenorhabditis elegans
Source: WormEnrichr library Coexpression Predicted GO Molecular Function 2018
Set type: genes predicted for the term from their co-expression with genes already linked to it

Genes (200):
H10E21.5, trp-2, ser-2, shk-1, tpa-1, pkc-1, twk-29, dop-1, lgc-46, sbt-1, pdfr-1, tig-2, unc-13, sulp-1, aex-6, kvs-1, cest-19, unc-43, egl-21, cmk-1, camt-1, cca-1, ncx-4, glr-1, kvs-3,
mgl-3, ckk-1, klu-1, seb-3, amt-3, lgc-37, trk-1, arrd-17, nhr-6, npr-16, dop-3, inx-1, gpa-3, dop-2, slo-2, kcnl-1, tax-6, lgc-38, flp-7, npr-18, tag-180, snt-3, saeg-1, avr-15, unc-16,
glc-3, ceh-14, slo-1, ser-3, tmc-1, snt-7, pef-1, gbb-2, tyra-3, cal-4, pde-4, shl-1, sem-4, lgc-56, exp-2, cpna-4, cho-1, aat-5, ubc-21, jnk-1, hda-4, deg-3, lgc-58, tbc-8, tom-1,
unc-2, dgk-1, lgc-30, rab-37, gar-2, npr-3, cha-1, mec-7, daf-37, zfh-2, gpa-2, flp-1, gar-3, sad-1, unc-31, nep-2, unc-25, lgc-39, tbc-18, nmr-1, dlk-1, M03C11.1, abts-3, mec-1, cfi-1,
unc-73, unc-9, cdk-14, npr-28, mod-1, kvs-2, flp-18, unc-10, cka-2, tbc-16, snt-4, klu-2, twk-39, snt-5, dyn-1, odr-3, gap-1, lgc-50, sta-1, cccp-1, glr-5, ccb-1, gpcp-1, dkf-2, glb-6,
egl-19, pde-1, unc-58, egl-3, mef-2, twk-43, hif-1, kin-2, avr-14, mec-4, unc-14, egl-2, twk-17, cat-1, gpa-7, mgl-2, twnk-1, F10E7.9, unc-49, unc-103, unc-18, klp-4, kcnl-3, npr-27, acr-19,
ubc-17, flp-9, gnrr-4, egl-23, unc-77, kin-29, dop-5, F21D12.3, shw-1, egl-36, che-7, syd-1, snt-1, lgc-57, ptl-1, lgc-41, eat-4, trp-1, aex-3, lron-14, clip-1, kcc-2, marc-5, lin-14, gar-1,
glr-3, unc-7, ckr-2, unc-80, unc-53, kcnl-2, ptp-3, dat-1, unc-36, ser-4, cpna-5, scd-2, mec-2, egl-47, gbb-1, tba-5, plc-1, unc-104, twk-7, rab-3, acr-2, ida-1, mca-3, pitp-1, unc-47

Gene list: cation channel activity (GO:0005261)
